cytoplasmic stress granule (GO:0010494)
Homo sapiens, miEAA, GO Annotations indirect mature

microRNAs (1590):
hsa-let-7a-2-3p hsa-let-7a-3p hsa-let-7a-5p hsa-let-7b-3p hsa-let-7b-5p hsa-let-7c-3p hsa-let-7c-5p hsa-let-7d-3p hsa-let-7d-5p hsa-let-7e-5p hsa-let-7f-1-3p hsa-let-7f-2-3p hsa-let-7f-5p hsa-let-7g-3p hsa-let-7g-5p hsa-let-7i-5p hsa-miR-1-3p hsa-miR-1-5p hsa-miR-100-5p hsa-miR-101-3p hsa-miR-103a-3p hsa-miR-103b hsa-miR-105-5p hsa-miR-106a-3p hsa-miR-106a-5p
hsa-miR-106b-3p hsa-miR-106b-5p hsa-miR-107 hsa-miR-10a-5p hsa-miR-10b-5p hsa-miR-1180-3p hsa-miR-1182 hsa-miR-1183 hsa-miR-1184 hsa-miR-1185-1-3p hsa-miR-1185-2-3p hsa-miR-1185-5p hsa-miR-1197 hsa-miR-1199-5p hsa-miR-1205 hsa-miR-1206 hsa-miR-1207-5p hsa-miR-122-5p hsa-miR-1224-5p hsa-miR-1225-5p hsa-miR-1226-3p hsa-miR-1226-5p hsa-miR-1227-3p hsa-miR-1227-5p hsa-miR-1229-3p
hsa-miR-1229-5p hsa-miR-122b-3p hsa-miR-122b-5p hsa-miR-1236-3p hsa-miR-1237-3p hsa-miR-1238-3p hsa-miR-124-3p hsa-miR-124-5p hsa-miR-1244 hsa-miR-1245a hsa-miR-1247-3p hsa-miR-1248 hsa-miR-1250-3p hsa-miR-1251-3p hsa-miR-1251-5p hsa-miR-1252-3p hsa-miR-1252-5p hsa-miR-1253 hsa-miR-1256 hsa-miR-1257 hsa-miR-125a-3p hsa-miR-125a-5p hsa-miR-125b-2-3p hsa-miR-125b-5p hsa-miR-126-3p
hsa-miR-126-5p hsa-miR-1260a hsa-miR-1260b hsa-miR-1264 hsa-miR-1266-3p hsa-miR-1267 hsa-miR-127-5p hsa-miR-1270 hsa-miR-1271-3p hsa-miR-1271-5p hsa-miR-1273h-3p hsa-miR-1273h-5p hsa-miR-1275 hsa-miR-1277-5p hsa-miR-128-3p hsa-miR-1281 hsa-miR-1285-3p hsa-miR-1285-5p hsa-miR-1288-5p hsa-miR-129-1-3p hsa-miR-129-2-3p hsa-miR-129-5p hsa-miR-1290 hsa-miR-1292-5p hsa-miR-1295a
hsa-miR-1295b-5p hsa-miR-1296-3p hsa-miR-1296-5p hsa-miR-1297 hsa-miR-1298-3p hsa-miR-1298-5p hsa-miR-1299 hsa-miR-1301-3p hsa-miR-1302 hsa-miR-1304-3p hsa-miR-1304-5p hsa-miR-1305 hsa-miR-1307-3p hsa-miR-130a-3p hsa-miR-130a-5p hsa-miR-130b-3p hsa-miR-130b-5p hsa-miR-132-3p hsa-miR-1321 hsa-miR-1323 hsa-miR-133a-5p hsa-miR-134-3p hsa-miR-134-5p hsa-miR-1343-3p hsa-miR-1343-5p
hsa-miR-135a-5p hsa-miR-135b-5p hsa-miR-136-5p hsa-miR-137-3p hsa-miR-138-1-3p hsa-miR-138-2-3p hsa-miR-138-5p hsa-miR-139-3p hsa-miR-139-5p hsa-miR-140-3p hsa-miR-140-5p hsa-miR-141-3p hsa-miR-141-5p hsa-miR-142-3p hsa-miR-142-5p hsa-miR-143-3p hsa-miR-143-5p hsa-miR-144-3p hsa-miR-144-5p hsa-miR-145-5p hsa-miR-1468-3p hsa-miR-146a-3p hsa-miR-146a-5p hsa-miR-146b-3p hsa-miR-148a-3p
hsa-miR-148b-3p hsa-miR-148b-5p hsa-miR-149-3p hsa-miR-149-5p hsa-miR-150-3p hsa-miR-150-5p hsa-miR-151a-3p hsa-miR-151a-5p hsa-miR-152-3p hsa-miR-153-3p hsa-miR-153-5p hsa-miR-1537-3p hsa-miR-1537-5p hsa-miR-1538 hsa-miR-155-5p hsa-miR-1587 hsa-miR-15a-5p hsa-miR-15b-5p hsa-miR-16-1-3p hsa-miR-16-2-3p hsa-miR-16-5p hsa-miR-17-3p hsa-miR-17-5p hsa-miR-181a-2-3p hsa-miR-181a-5p
hsa-miR-181b-5p hsa-miR-181c-3p hsa-miR-181c-5p hsa-miR-181d-5p hsa-miR-182-5p hsa-miR-1827 hsa-miR-183-5p hsa-miR-185-5p hsa-miR-186-3p hsa-miR-186-5p hsa-miR-187-5p hsa-miR-188-3p hsa-miR-188-5p hsa-miR-18a-3p hsa-miR-18a-5p hsa-miR-18b-5p hsa-miR-1909-3p hsa-miR-190a-3p hsa-miR-191-3p hsa-miR-1910-3p hsa-miR-1912-3p hsa-miR-1913 hsa-miR-1914-3p hsa-miR-1914-5p hsa-miR-1915-3p
hsa-miR-1915-5p hsa-miR-192-3p hsa-miR-192-5p hsa-miR-193a-3p hsa-miR-193a-5p hsa-miR-193b-3p hsa-miR-193b-5p hsa-miR-194-3p hsa-miR-194-5p hsa-miR-195-3p hsa-miR-195-5p hsa-miR-196a-3p hsa-miR-196a-5p hsa-miR-196b-5p hsa-miR-197-3p hsa-miR-197-5p hsa-miR-1976 hsa-miR-199a-5p hsa-miR-199b-5p hsa-miR-19a-3p hsa-miR-19a-5p hsa-miR-19b-1-5p hsa-miR-19b-2-5p hsa-miR-19b-3p hsa-miR-200a-3p
hsa-miR-200a-5p hsa-miR-200b-3p hsa-miR-200b-5p hsa-miR-200c-3p hsa-miR-202-3p hsa-miR-202-5p hsa-miR-203a-3p hsa-miR-204-3p hsa-miR-204-5p hsa-miR-205-3p hsa-miR-205-5p hsa-miR-2052 hsa-miR-2053 hsa-miR-206 hsa-miR-208a-3p hsa-miR-208b-3p hsa-miR-20a-3p hsa-miR-20a-5p hsa-miR-20b-3p hsa-miR-20b-5p hsa-miR-21-3p hsa-miR-21-5p hsa-miR-210-5p hsa-miR-211-3p hsa-miR-211-5p
hsa-miR-2113 hsa-miR-2114-3p hsa-miR-2116-5p hsa-miR-2117 hsa-miR-212-3p hsa-miR-214-3p hsa-miR-214-5p hsa-miR-215-5p hsa-miR-216a-3p hsa-miR-216b-3p hsa-miR-217-5p hsa-miR-218-2-3p hsa-miR-218-5p hsa-miR-219a-1-3p hsa-miR-219a-2-3p hsa-miR-219a-5p hsa-miR-219b-3p hsa-miR-219b-5p hsa-miR-22-3p hsa-miR-22-5p hsa-miR-221-3p hsa-miR-221-5p hsa-miR-222-3p hsa-miR-222-5p hsa-miR-223-3p
hsa-miR-224-3p hsa-miR-224-5p hsa-miR-2277-3p hsa-miR-2355-3p hsa-miR-2355-5p hsa-miR-2392 hsa-miR-23a-3p hsa-miR-23a-5p hsa-miR-23b-3p hsa-miR-23b-5p hsa-miR-23c hsa-miR-24-1-5p hsa-miR-24-2-5p hsa-miR-24-3p hsa-miR-2467-3p hsa-miR-25-3p hsa-miR-25-5p hsa-miR-2681-5p hsa-miR-2682-3p hsa-miR-2682-5p hsa-miR-26a-5p hsa-miR-26b-3p hsa-miR-26b-5p hsa-miR-27a-3p hsa-miR-27b-3p
hsa-miR-27b-5p hsa-miR-28-3p hsa-miR-28-5p hsa-miR-2909 hsa-miR-296-3p hsa-miR-296-5p hsa-miR-298 hsa-miR-299-3p hsa-miR-29a-3p hsa-miR-29a-5p hsa-miR-29b-3p hsa-miR-29c-3p hsa-miR-300 hsa-miR-301a-3p hsa-miR-301a-5p hsa-miR-301b-3p hsa-miR-301b-5p hsa-miR-302a-3p hsa-miR-302a-5p hsa-miR-302b-3p hsa-miR-302b-5p hsa-miR-302c-3p hsa-miR-302c-5p hsa-miR-302d-3p hsa-miR-302d-5p
hsa-miR-302e hsa-miR-302f hsa-miR-3064-3p hsa-miR-3065-3p hsa-miR-3065-5p hsa-miR-3074-3p hsa-miR-3074-5p hsa-miR-30a-3p hsa-miR-30a-5p hsa-miR-30b-3p hsa-miR-30b-5p hsa-miR-30c-1-3p hsa-miR-30c-2-3p hsa-miR-30c-5p hsa-miR-30d-3p hsa-miR-30d-5p hsa-miR-30e-3p hsa-miR-30e-5p hsa-miR-31-3p hsa-miR-31-5p hsa-miR-3115 hsa-miR-3117-3p hsa-miR-3119 hsa-miR-3120-3p hsa-miR-3121-3p
hsa-miR-3122 hsa-miR-3123 hsa-miR-3124-3p hsa-miR-3125 hsa-miR-3126-5p hsa-miR-3127-3p hsa-miR-3130-3p hsa-miR-3130-5p hsa-miR-3132 hsa-miR-3133 hsa-miR-3135b hsa-miR-3136-5p hsa-miR-3138 hsa-miR-3139 hsa-miR-3144-5p hsa-miR-3145-3p hsa-miR-3145-5p hsa-miR-3147 hsa-miR-3148 hsa-miR-3149 hsa-miR-3150a-3p hsa-miR-3150b-3p hsa-miR-3151-5p hsa-miR-3152-3p hsa-miR-3152-5p
hsa-miR-3153 hsa-miR-3154 hsa-miR-3156-3p hsa-miR-3156-5p hsa-miR-3157-5p hsa-miR-3158-3p hsa-miR-3158-5p hsa-miR-3159 hsa-miR-3160-5p hsa-miR-3161 hsa-miR-3162-5p hsa-miR-3163 hsa-miR-3164 hsa-miR-3166 hsa-miR-3170 hsa-miR-3173-3p hsa-miR-3173-5p hsa-miR-3174 hsa-miR-3175 hsa-miR-3176 hsa-miR-3177-5p hsa-miR-3179 hsa-miR-3180-5p hsa-miR-3182 hsa-miR-3184-5p
hsa-miR-3185 hsa-miR-3187-3p hsa-miR-3187-5p hsa-miR-3189-3p hsa-miR-3189-5p hsa-miR-3190-3p hsa-miR-3190-5p hsa-miR-3191-3p hsa-miR-3191-5p hsa-miR-3192-3p hsa-miR-3192-5p hsa-miR-3194-3p hsa-miR-3194-5p hsa-miR-3199 hsa-miR-32-3p hsa-miR-32-5p hsa-miR-3200-3p hsa-miR-3201 hsa-miR-3202 hsa-miR-320a-3p hsa-miR-320b hsa-miR-320c hsa-miR-320e hsa-miR-323a-5p hsa-miR-324-3p
hsa-miR-324-5p hsa-miR-326 hsa-miR-328-3p hsa-miR-328-5p hsa-miR-329-3p hsa-miR-330-3p hsa-miR-331-3p hsa-miR-331-5p hsa-miR-335-3p hsa-miR-335-5p hsa-miR-337-3p hsa-miR-338-5p hsa-miR-339-5p hsa-miR-33a-3p hsa-miR-33a-5p hsa-miR-33b-5p hsa-miR-340-5p hsa-miR-342-3p hsa-miR-342-5p hsa-miR-345-3p hsa-miR-345-5p hsa-miR-346 hsa-miR-34a-5p hsa-miR-34b-5p hsa-miR-34c-3p
hsa-miR-34c-5p hsa-miR-3529-3p hsa-miR-3529-5p hsa-miR-3605-5p hsa-miR-3606-3p hsa-miR-3606-5p hsa-miR-3609 hsa-miR-361-3p hsa-miR-361-5p hsa-miR-3611 hsa-miR-3612 hsa-miR-3613-3p hsa-miR-3616-3p hsa-miR-3616-5p hsa-miR-3617-5p hsa-miR-3618 hsa-miR-3619-5p hsa-miR-362-3p hsa-miR-362-5p hsa-miR-3620-3p hsa-miR-3620-5p hsa-miR-3622a-3p hsa-miR-3622b-3p hsa-miR-3622b-5p hsa-miR-363-3p
hsa-miR-3646 hsa-miR-3652 hsa-miR-3654 hsa-miR-3658 hsa-miR-365a-3p hsa-miR-365a-5p hsa-miR-365b-3p hsa-miR-365b-5p hsa-miR-3661 hsa-miR-3662 hsa-miR-3663-3p hsa-miR-3663-5p hsa-miR-3664-3p hsa-miR-3664-5p hsa-miR-3666 hsa-miR-3667-3p hsa-miR-3667-5p hsa-miR-3668 hsa-miR-367-3p hsa-miR-367-5p hsa-miR-3672 hsa-miR-3674 hsa-miR-3675-3p hsa-miR-3675-5p hsa-miR-3677-5p
hsa-miR-3678-3p hsa-miR-3679-5p hsa-miR-3680-5p hsa-miR-3681-3p hsa-miR-3684 hsa-miR-3688-3p hsa-miR-3688-5p hsa-miR-3689a-3p hsa-miR-3689a-5p hsa-miR-3689b-3p hsa-miR-3689b-5p hsa-miR-3689c hsa-miR-3689d hsa-miR-3689e hsa-miR-3689f hsa-miR-369-3p hsa-miR-3691-3p hsa-miR-3692-3p hsa-miR-3692-5p hsa-miR-370-3p hsa-miR-3714 hsa-miR-371a-5p hsa-miR-371b-5p hsa-miR-372-3p hsa-miR-372-5p
hsa-miR-373-3p hsa-miR-373-5p hsa-miR-374a-5p hsa-miR-374b-3p hsa-miR-374b-5p hsa-miR-374c-5p hsa-miR-375-3p hsa-miR-376b-5p hsa-miR-376c-3p hsa-miR-376c-5p hsa-miR-377-5p hsa-miR-378a-3p hsa-miR-378a-5p hsa-miR-378g hsa-miR-378j hsa-miR-379-3p hsa-miR-379-5p hsa-miR-381-3p hsa-miR-381-5p hsa-miR-382-3p hsa-miR-382-5p hsa-miR-383-3p hsa-miR-383-5p hsa-miR-3912-5p hsa-miR-3913-5p
hsa-miR-3915 hsa-miR-3916 hsa-miR-3919 hsa-miR-3920 hsa-miR-3921 hsa-miR-3922-3p hsa-miR-3924 hsa-miR-3925-5p hsa-miR-3926 hsa-miR-3927-3p hsa-miR-3928-3p hsa-miR-3928-5p hsa-miR-3929 hsa-miR-3934-5p hsa-miR-3935 hsa-miR-3940-5p hsa-miR-3941 hsa-miR-3942-3p hsa-miR-3944-5p hsa-miR-3973 hsa-miR-3974 hsa-miR-409-3p hsa-miR-410-3p hsa-miR-411-3p hsa-miR-411-5p
hsa-miR-412-3p hsa-miR-421 hsa-miR-423-3p hsa-miR-423-5p hsa-miR-424-5p hsa-miR-425-5p hsa-miR-4252 hsa-miR-4255 hsa-miR-4257 hsa-miR-4260 hsa-miR-4261 hsa-miR-4262 hsa-miR-4270 hsa-miR-4272 hsa-miR-4273 hsa-miR-4274 hsa-miR-4275 hsa-miR-4276 hsa-miR-4277 hsa-miR-4278 hsa-miR-4279 hsa-miR-4280 hsa-miR-4282 hsa-miR-4283 hsa-miR-4284
hsa-miR-4287 hsa-miR-4289 hsa-miR-429 hsa-miR-4292 hsa-miR-4293 hsa-miR-4295 hsa-miR-4298 hsa-miR-4301 hsa-miR-4302 hsa-miR-4303 hsa-miR-4304 hsa-miR-4305 hsa-miR-4306 hsa-miR-4307 hsa-miR-4308 hsa-miR-431-3p hsa-miR-4310 hsa-miR-4311 hsa-miR-4313 hsa-miR-4314 hsa-miR-4317 hsa-miR-4318 hsa-miR-4319 hsa-miR-4325 hsa-miR-4326
hsa-miR-4328 hsa-miR-433-3p hsa-miR-433-5p hsa-miR-4330 hsa-miR-4418 hsa-miR-4421 hsa-miR-4422 hsa-miR-4424 hsa-miR-4425 hsa-miR-4427 hsa-miR-4428 hsa-miR-4430 hsa-miR-4432 hsa-miR-4433a-3p hsa-miR-4433a-5p hsa-miR-4433b-5p hsa-miR-4434 hsa-miR-4435 hsa-miR-4436a hsa-miR-4436b-3p hsa-miR-4436b-5p hsa-miR-4437 hsa-miR-4438 hsa-miR-4439 hsa-miR-4440
hsa-miR-4441 hsa-miR-4445-5p hsa-miR-4446-3p hsa-miR-4446-5p hsa-miR-4447 hsa-miR-4451 hsa-miR-4453 hsa-miR-4455 hsa-miR-4457 hsa-miR-4458 hsa-miR-4460 hsa-miR-4463 hsa-miR-4465 hsa-miR-4467 hsa-miR-4468 hsa-miR-4469 hsa-miR-4472 hsa-miR-4474-3p hsa-miR-4474-5p hsa-miR-4476 hsa-miR-4477b hsa-miR-4478 hsa-miR-448 hsa-miR-4480 hsa-miR-4481
hsa-miR-4482-3p hsa-miR-4482-5p hsa-miR-4484 hsa-miR-4485-5p hsa-miR-4486 hsa-miR-4490 hsa-miR-4491 hsa-miR-4492 hsa-miR-4493 hsa-miR-4494 hsa-miR-4495 hsa-miR-4496 hsa-miR-4498 hsa-miR-4499 hsa-miR-449a hsa-miR-449b-5p hsa-miR-449c-3p hsa-miR-449c-5p hsa-miR-4500 hsa-miR-4501 hsa-miR-4503 hsa-miR-4504 hsa-miR-4505 hsa-miR-4507 hsa-miR-450a-5p
hsa-miR-450b-3p hsa-miR-4510 hsa-miR-4512 hsa-miR-4513 hsa-miR-4516 hsa-miR-4519 hsa-miR-451b hsa-miR-452-3p hsa-miR-4520-2-3p hsa-miR-4520-3p hsa-miR-4521 hsa-miR-4524a-3p hsa-miR-4524a-5p hsa-miR-4524b-3p hsa-miR-4524b-5p hsa-miR-4525 hsa-miR-4528 hsa-miR-4531 hsa-miR-4533 hsa-miR-4536-5p hsa-miR-4537 hsa-miR-4538 hsa-miR-454-3p hsa-miR-454-5p hsa-miR-4540
hsa-miR-455-3p hsa-miR-455-5p hsa-miR-4632-5p hsa-miR-4635 hsa-miR-4638-3p hsa-miR-4638-5p hsa-miR-4639-3p hsa-miR-4639-5p hsa-miR-4640-5p hsa-miR-4641 hsa-miR-4642 hsa-miR-4644 hsa-miR-4645-3p hsa-miR-4646-3p hsa-miR-4646-5p hsa-miR-4649-3p hsa-miR-4650-3p hsa-miR-4651 hsa-miR-4652-5p hsa-miR-4653-3p hsa-miR-4653-5p hsa-miR-4656 hsa-miR-4657 hsa-miR-4659a-3p hsa-miR-4659b-3p
hsa-miR-4660 hsa-miR-4661-3p hsa-miR-4661-5p hsa-miR-4662a-5p hsa-miR-4664-5p hsa-miR-4665-3p hsa-miR-4665-5p hsa-miR-4666a-3p hsa-miR-4668-3p hsa-miR-4668-5p hsa-miR-4670-3p hsa-miR-4674 hsa-miR-4675 hsa-miR-4677-5p hsa-miR-4678 hsa-miR-4679 hsa-miR-4680-3p hsa-miR-4681 hsa-miR-4682 hsa-miR-4683 hsa-miR-4684-3p hsa-miR-4684-5p hsa-miR-4685-3p hsa-miR-4685-5p hsa-miR-4686
hsa-miR-4687-3p hsa-miR-4687-5p hsa-miR-4689 hsa-miR-4691-3p hsa-miR-4693-5p hsa-miR-4694-3p hsa-miR-4695-5p hsa-miR-4696 hsa-miR-4698 hsa-miR-4699-3p hsa-miR-4699-5p hsa-miR-4700-3p hsa-miR-4701-5p hsa-miR-4703-3p hsa-miR-4704-3p hsa-miR-4704-5p hsa-miR-4705 hsa-miR-4707-3p hsa-miR-4708-3p hsa-miR-4709-3p hsa-miR-4709-5p hsa-miR-4710 hsa-miR-4711-3p hsa-miR-4711-5p hsa-miR-4713-5p
hsa-miR-4714-3p hsa-miR-4714-5p hsa-miR-4715-3p hsa-miR-4715-5p hsa-miR-4716-3p hsa-miR-4716-5p hsa-miR-4717-3p hsa-miR-4718 hsa-miR-4719 hsa-miR-4720-3p hsa-miR-4720-5p hsa-miR-4722-3p hsa-miR-4722-5p hsa-miR-4723-5p hsa-miR-4724-5p hsa-miR-4725-5p hsa-miR-4726-5p hsa-miR-4727-3p hsa-miR-4727-5p hsa-miR-4728-5p hsa-miR-4729 hsa-miR-4732-3p hsa-miR-4732-5p hsa-miR-4733-3p hsa-miR-4735-3p
hsa-miR-4736 hsa-miR-4737 hsa-miR-4738-3p hsa-miR-4739 hsa-miR-4741 hsa-miR-4742-3p hsa-miR-4745-3p hsa-miR-4745-5p hsa-miR-4746-5p hsa-miR-4747-5p hsa-miR-4749-3p hsa-miR-4752 hsa-miR-4753-3p hsa-miR-4753-5p hsa-miR-4755-3p hsa-miR-4756-3p hsa-miR-4756-5p hsa-miR-4758-3p hsa-miR-4760-3p hsa-miR-4761-5p hsa-miR-4762-3p hsa-miR-4763-3p hsa-miR-4763-5p hsa-miR-4765 hsa-miR-4768-3p
hsa-miR-4768-5p hsa-miR-4769-3p hsa-miR-4771 hsa-miR-4772-3p hsa-miR-4772-5p hsa-miR-4773 hsa-miR-4774-5p hsa-miR-4775 hsa-miR-4776-3p hsa-miR-4777-3p hsa-miR-4779 hsa-miR-4780 hsa-miR-4781-3p hsa-miR-4782-3p hsa-miR-4782-5p hsa-miR-4784 hsa-miR-4789-3p hsa-miR-4791 hsa-miR-4793-3p hsa-miR-4793-5p hsa-miR-4794 hsa-miR-4795-3p hsa-miR-4795-5p hsa-miR-4796-3p hsa-miR-4797-5p
hsa-miR-4799-3p hsa-miR-4800-5p hsa-miR-4802-3p hsa-miR-4803 hsa-miR-4804-3p hsa-miR-483-3p hsa-miR-483-5p hsa-miR-484 hsa-miR-485-5p hsa-miR-486-3p hsa-miR-486-5p hsa-miR-488-5p hsa-miR-489-3p hsa-miR-490-3p hsa-miR-491-3p hsa-miR-491-5p hsa-miR-493-3p hsa-miR-493-5p hsa-miR-494-3p hsa-miR-495-5p hsa-miR-497-3p hsa-miR-497-5p hsa-miR-498-5p hsa-miR-4999-3p hsa-miR-4999-5p
hsa-miR-499a-3p hsa-miR-499a-5p hsa-miR-499b-3p hsa-miR-5000-3p hsa-miR-5001-5p hsa-miR-5003-5p hsa-miR-5004-3p hsa-miR-5007-3p hsa-miR-5008-3p hsa-miR-5008-5p hsa-miR-500a-5p hsa-miR-500b-3p hsa-miR-500b-5p hsa-miR-5010-3p hsa-miR-5010-5p hsa-miR-5011-3p hsa-miR-5011-5p hsa-miR-502-5p hsa-miR-503-3p hsa-miR-503-5p hsa-miR-504-3p hsa-miR-5047 hsa-miR-505-3p hsa-miR-505-5p hsa-miR-506-3p
hsa-miR-507 hsa-miR-508-3p hsa-miR-508-5p hsa-miR-5088-3p hsa-miR-5088-5p hsa-miR-5089-3p hsa-miR-5089-5p hsa-miR-509-3-5p hsa-miR-509-5p hsa-miR-5093 hsa-miR-5094 hsa-miR-510-3p hsa-miR-510-5p hsa-miR-5100 hsa-miR-511-5p hsa-miR-512-3p hsa-miR-512-5p hsa-miR-513a-3p hsa-miR-513a-5p hsa-miR-513b-5p hsa-miR-513c-3p hsa-miR-513c-5p hsa-miR-514a-3p hsa-miR-514a-5p hsa-miR-514b-3p
hsa-miR-514b-5p hsa-miR-515-5p hsa-miR-516a-5p hsa-miR-516b-5p hsa-miR-517-5p hsa-miR-5186 hsa-miR-5187-3p hsa-miR-5189-3p hsa-miR-5189-5p hsa-miR-518a-5p hsa-miR-5190 hsa-miR-5191 hsa-miR-5193 hsa-miR-5194 hsa-miR-5195-3p hsa-miR-5195-5p hsa-miR-5196-3p hsa-miR-5196-5p hsa-miR-5197-3p hsa-miR-5197-5p hsa-miR-519a-3p hsa-miR-519b-3p hsa-miR-519c-3p hsa-miR-519d-3p hsa-miR-519d-5p
hsa-miR-519e-5p hsa-miR-520a-3p hsa-miR-520a-5p hsa-miR-520b-3p hsa-miR-520c-3p hsa-miR-520d-3p hsa-miR-520d-5p hsa-miR-520e-3p hsa-miR-520f-3p hsa-miR-520g-3p hsa-miR-520h hsa-miR-521 hsa-miR-522-3p hsa-miR-524-3p hsa-miR-524-5p hsa-miR-525-3p hsa-miR-525-5p hsa-miR-526b-3p hsa-miR-526b-5p hsa-miR-527 hsa-miR-539-5p hsa-miR-541-5p hsa-miR-542-3p hsa-miR-543 hsa-miR-544b
hsa-miR-545-3p hsa-miR-548a-3p hsa-miR-548a-5p hsa-miR-548ab hsa-miR-548ac hsa-miR-548ad-5p hsa-miR-548ae-3p hsa-miR-548ae-5p hsa-miR-548ah-3p hsa-miR-548ah-5p hsa-miR-548aj-3p hsa-miR-548aj-5p hsa-miR-548ak hsa-miR-548am-3p hsa-miR-548am-5p hsa-miR-548ap-5p hsa-miR-548aq-3p hsa-miR-548aq-5p hsa-miR-548ar-3p hsa-miR-548ar-5p hsa-miR-548as-5p hsa-miR-548at-5p hsa-miR-548au-3p hsa-miR-548au-5p hsa-miR-548av-5p
hsa-miR-548aw hsa-miR-548ay-5p hsa-miR-548az-3p hsa-miR-548az-5p hsa-miR-548b-3p hsa-miR-548b-5p hsa-miR-548bb-3p hsa-miR-548bb-5p hsa-miR-548c-3p hsa-miR-548c-5p hsa-miR-548d-3p hsa-miR-548d-5p hsa-miR-548e-3p hsa-miR-548e-5p hsa-miR-548f-3p hsa-miR-548f-5p hsa-miR-548g-3p hsa-miR-548g-5p hsa-miR-548h-3p hsa-miR-548h-5p hsa-miR-548i hsa-miR-548j-3p hsa-miR-548j-5p hsa-miR-548k hsa-miR-548l
hsa-miR-548m hsa-miR-548n hsa-miR-548o-3p hsa-miR-548o-5p hsa-miR-548p hsa-miR-548q hsa-miR-548s hsa-miR-548t-5p hsa-miR-548u hsa-miR-548v hsa-miR-548w hsa-miR-548x-3p hsa-miR-548x-5p hsa-miR-548y hsa-miR-548z hsa-miR-549a-3p hsa-miR-550a-3-5p hsa-miR-550a-5p hsa-miR-550b-2-5p hsa-miR-550b-3p hsa-miR-551b-5p hsa-miR-552-3p hsa-miR-552-5p hsa-miR-554 hsa-miR-556-3p
hsa-miR-556-5p hsa-miR-557 hsa-miR-5571-5p hsa-miR-5579-5p hsa-miR-558 hsa-miR-5580-3p hsa-miR-5580-5p hsa-miR-5582-3p hsa-miR-5582-5p hsa-miR-5583-3p hsa-miR-5584-3p hsa-miR-5584-5p hsa-miR-5585-5p hsa-miR-5586-3p hsa-miR-5587-5p hsa-miR-5588-5p hsa-miR-559 hsa-miR-5590-3p hsa-miR-5591-3p hsa-miR-561-3p hsa-miR-562 hsa-miR-567 hsa-miR-568 hsa-miR-5680 hsa-miR-5681a
hsa-miR-5681b hsa-miR-5682 hsa-miR-5684 hsa-miR-5689 hsa-miR-569 hsa-miR-5691 hsa-miR-5692a hsa-miR-5692b hsa-miR-5692c hsa-miR-5693 hsa-miR-5694 hsa-miR-5695 hsa-miR-5696 hsa-miR-5697 hsa-miR-5698 hsa-miR-5699-3p hsa-miR-5699-5p hsa-miR-570-3p hsa-miR-5700 hsa-miR-5703 hsa-miR-5706 hsa-miR-571 hsa-miR-573 hsa-miR-576-3p hsa-miR-576-5p
hsa-miR-577 hsa-miR-578 hsa-miR-5787 hsa-miR-579-3p hsa-miR-580-3p hsa-miR-581 hsa-miR-582-5p hsa-miR-583 hsa-miR-584-3p hsa-miR-584-5p hsa-miR-585-5p hsa-miR-586 hsa-miR-587 hsa-miR-588 hsa-miR-589-3p hsa-miR-590-3p hsa-miR-590-5p hsa-miR-593-3p hsa-miR-593-5p hsa-miR-595 hsa-miR-596 hsa-miR-600 hsa-miR-603 hsa-miR-605-3p hsa-miR-605-5p
hsa-miR-606 hsa-miR-6069 hsa-miR-6074 hsa-miR-6075 hsa-miR-6077 hsa-miR-6079 hsa-miR-608 hsa-miR-6081 hsa-miR-6083 hsa-miR-6086 hsa-miR-6089 hsa-miR-609 hsa-miR-612 hsa-miR-6124 hsa-miR-6126 hsa-miR-6127 hsa-miR-6128 hsa-miR-6129 hsa-miR-613 hsa-miR-6130 hsa-miR-6131 hsa-miR-6132 hsa-miR-6133 hsa-miR-6134 hsa-miR-615-3p
hsa-miR-615-5p hsa-miR-616-5p hsa-miR-6165 hsa-miR-617 hsa-miR-619-5p hsa-miR-620 hsa-miR-621 hsa-miR-622 hsa-miR-623 hsa-miR-624-3p hsa-miR-625-5p hsa-miR-627-3p hsa-miR-628-5p hsa-miR-629-3p hsa-miR-630 hsa-miR-631 hsa-miR-635 hsa-miR-636 hsa-miR-641 hsa-miR-642a-3p hsa-miR-642a-5p hsa-miR-642b-3p hsa-miR-642b-5p hsa-miR-644a hsa-miR-646
hsa-miR-647 hsa-miR-648 hsa-miR-649 hsa-miR-6499-3p hsa-miR-650 hsa-miR-6501-3p hsa-miR-6501-5p hsa-miR-6504-3p hsa-miR-6505-3p hsa-miR-6505-5p hsa-miR-6506-5p hsa-miR-6507-3p hsa-miR-6507-5p hsa-miR-6508-3p hsa-miR-6508-5p hsa-miR-6509-3p hsa-miR-6509-5p hsa-miR-651-3p hsa-miR-651-5p hsa-miR-6510-5p hsa-miR-6511a-3p hsa-miR-6511a-5p hsa-miR-6511b-3p hsa-miR-6512-3p hsa-miR-6512-5p
hsa-miR-6513-3p hsa-miR-6513-5p hsa-miR-6514-3p hsa-miR-6515-3p hsa-miR-6516-5p hsa-miR-653-3p hsa-miR-655-3p hsa-miR-655-5p hsa-miR-656-3p hsa-miR-656-5p hsa-miR-657 hsa-miR-658 hsa-miR-660-3p hsa-miR-660-5p hsa-miR-661 hsa-miR-664a-5p hsa-miR-664b-3p hsa-miR-665 hsa-miR-670-3p hsa-miR-670-5p hsa-miR-6715a-3p hsa-miR-6715b-3p hsa-miR-6716-5p hsa-miR-6720-5p hsa-miR-6721-5p
hsa-miR-6722-3p hsa-miR-6722-5p hsa-miR-6726-3p hsa-miR-6727-3p hsa-miR-6728-5p hsa-miR-6729-3p hsa-miR-6730-5p hsa-miR-6731-5p hsa-miR-6732-5p hsa-miR-6733-5p hsa-miR-6734-3p hsa-miR-6734-5p hsa-miR-6735-5p hsa-miR-6736-3p hsa-miR-6737-3p hsa-miR-6737-5p hsa-miR-6738-5p hsa-miR-6739-3p hsa-miR-6739-5p hsa-miR-6740-3p hsa-miR-6740-5p hsa-miR-6741-3p hsa-miR-6742-3p hsa-miR-6742-5p hsa-miR-6743-5p
hsa-miR-6744-5p hsa-miR-6747-3p hsa-miR-6747-5p hsa-miR-6750-3p hsa-miR-6750-5p hsa-miR-6751-3p hsa-miR-6751-5p hsa-miR-6752-3p hsa-miR-6752-5p hsa-miR-6753-5p hsa-miR-6754-3p hsa-miR-6754-5p hsa-miR-6756-3p hsa-miR-6756-5p hsa-miR-6757-3p hsa-miR-6758-5p hsa-miR-6760-3p hsa-miR-6760-5p hsa-miR-6763-5p hsa-miR-6764-5p hsa-miR-6765-3p hsa-miR-6766-3p hsa-miR-6766-5p hsa-miR-6768-3p hsa-miR-6769a-5p
hsa-miR-6769b-5p hsa-miR-6770-3p hsa-miR-6770-5p hsa-miR-6771-3p hsa-miR-6774-5p hsa-miR-6776-3p hsa-miR-6777-3p hsa-miR-6777-5p hsa-miR-6778-3p hsa-miR-6779-3p hsa-miR-6779-5p hsa-miR-6780a-3p hsa-miR-6780a-5p hsa-miR-6780b-3p hsa-miR-6781-3p hsa-miR-6781-5p hsa-miR-6782-5p hsa-miR-6783-3p hsa-miR-6783-5p hsa-miR-6784-3p hsa-miR-6785-5p hsa-miR-6788-5p hsa-miR-6789-5p hsa-miR-6790-3p hsa-miR-6791-3p
hsa-miR-6791-5p hsa-miR-6792-5p hsa-miR-6793-3p hsa-miR-6793-5p hsa-miR-6794-5p hsa-miR-6796-5p hsa-miR-6798-3p hsa-miR-6798-5p hsa-miR-6799-3p hsa-miR-6799-5p hsa-miR-6800-5p hsa-miR-6801-5p hsa-miR-6802-3p hsa-miR-6803-5p hsa-miR-6804-3p hsa-miR-6804-5p hsa-miR-6805-3p hsa-miR-6805-5p hsa-miR-6806-3p hsa-miR-6807-3p hsa-miR-6807-5p hsa-miR-6808-5p hsa-miR-6809-3p hsa-miR-6809-5p hsa-miR-6810-5p
hsa-miR-6811-3p hsa-miR-6812-3p hsa-miR-6812-5p hsa-miR-6813-3p hsa-miR-6814-5p hsa-miR-6817-3p hsa-miR-6817-5p hsa-miR-6818-3p hsa-miR-6819-3p hsa-miR-6819-5p hsa-miR-6820-3p hsa-miR-6821-3p hsa-miR-6822-3p hsa-miR-6822-5p hsa-miR-6823-3p hsa-miR-6823-5p hsa-miR-6824-5p hsa-miR-6825-5p hsa-miR-6826-3p hsa-miR-6828-3p hsa-miR-6829-3p hsa-miR-6829-5p hsa-miR-6830-3p hsa-miR-6830-5p hsa-miR-6831-3p
hsa-miR-6831-5p hsa-miR-6832-3p hsa-miR-6832-5p hsa-miR-6833-3p hsa-miR-6833-5p hsa-miR-6834-3p hsa-miR-6834-5p hsa-miR-6835-3p hsa-miR-6835-5p hsa-miR-6836-3p hsa-miR-6836-5p hsa-miR-6837-3p hsa-miR-6837-5p hsa-miR-6838-3p hsa-miR-6838-5p hsa-miR-6839-5p hsa-miR-6840-3p hsa-miR-6841-3p hsa-miR-6841-5p hsa-miR-6842-3p hsa-miR-6842-5p hsa-miR-6843-3p hsa-miR-6844 hsa-miR-6845-3p hsa-miR-6847-3p
hsa-miR-6847-5p hsa-miR-6848-3p hsa-miR-6849-3p hsa-miR-6851-5p hsa-miR-6852-5p hsa-miR-6853-3p hsa-miR-6854-5p hsa-miR-6855-3p hsa-miR-6855-5p hsa-miR-6856-5p hsa-miR-6857-3p hsa-miR-6858-3p hsa-miR-6858-5p hsa-miR-6859-5p hsa-miR-6860 hsa-miR-6862-3p hsa-miR-6864-3p hsa-miR-6864-5p hsa-miR-6865-3p hsa-miR-6866-3p hsa-miR-6867-3p hsa-miR-6867-5p hsa-miR-6868-3p hsa-miR-6869-5p hsa-miR-6870-3p
hsa-miR-6870-5p hsa-miR-6871-3p hsa-miR-6873-3p hsa-miR-6873-5p hsa-miR-6874-3p hsa-miR-6875-3p hsa-miR-6875-5p hsa-miR-6876-5p hsa-miR-6877-3p hsa-miR-6877-5p hsa-miR-6878-5p hsa-miR-6879-3p hsa-miR-6879-5p hsa-miR-6880-5p hsa-miR-6881-3p hsa-miR-6881-5p hsa-miR-6882-3p hsa-miR-6882-5p hsa-miR-6883-5p hsa-miR-6884-5p hsa-miR-6885-3p hsa-miR-6888-5p hsa-miR-6889-3p hsa-miR-6889-5p hsa-miR-6890-3p
hsa-miR-6890-5p hsa-miR-6891-5p hsa-miR-6893-3p hsa-miR-6893-5p hsa-miR-6894-5p hsa-miR-6895-3p hsa-miR-7-1-3p hsa-miR-7-2-3p hsa-miR-7-5p hsa-miR-708-5p hsa-miR-7106-5p hsa-miR-7108-5p hsa-miR-7109-3p hsa-miR-7109-5p hsa-miR-7110-3p hsa-miR-7110-5p hsa-miR-7111-3p hsa-miR-7111-5p hsa-miR-7112-3p hsa-miR-7112-5p hsa-miR-7113-3p hsa-miR-7113-5p hsa-miR-7114-5p hsa-miR-7150 hsa-miR-7151-3p
hsa-miR-7151-5p hsa-miR-7152-5p hsa-miR-7154-5p hsa-miR-7155-5p hsa-miR-7156-3p hsa-miR-7156-5p hsa-miR-7157-3p hsa-miR-7157-5p hsa-miR-7159-5p hsa-miR-7160-3p hsa-miR-7160-5p hsa-miR-7161-3p hsa-miR-7161-5p hsa-miR-7162-3p hsa-miR-744-5p hsa-miR-7515 hsa-miR-758-3p hsa-miR-759 hsa-miR-760 hsa-miR-761 hsa-miR-762 hsa-miR-764 hsa-miR-765 hsa-miR-766-3p hsa-miR-767-3p
hsa-miR-767-5p hsa-miR-769-3p hsa-miR-769-5p hsa-miR-7702 hsa-miR-7703 hsa-miR-7704 hsa-miR-7843-3p hsa-miR-7843-5p hsa-miR-7844-5p hsa-miR-7845-5p hsa-miR-7847-3p hsa-miR-7849-3p hsa-miR-7850-5p hsa-miR-7851-3p hsa-miR-7852-3p hsa-miR-7853-5p hsa-miR-7854-3p hsa-miR-7856-5p hsa-miR-7974 hsa-miR-7976 hsa-miR-7977 hsa-miR-8052 hsa-miR-8054 hsa-miR-8055 hsa-miR-8060
hsa-miR-8062 hsa-miR-8063 hsa-miR-8064 hsa-miR-8066 hsa-miR-8067 hsa-miR-8069 hsa-miR-8070 hsa-miR-8073 hsa-miR-8075 hsa-miR-8076 hsa-miR-8079 hsa-miR-8080 hsa-miR-8084 hsa-miR-8085 hsa-miR-8087 hsa-miR-8088 hsa-miR-8485 hsa-miR-873-3p hsa-miR-873-5p hsa-miR-874-3p hsa-miR-874-5p hsa-miR-875-3p hsa-miR-875-5p hsa-miR-877-3p hsa-miR-877-5p
hsa-miR-885-3p hsa-miR-887-5p hsa-miR-888-3p hsa-miR-888-5p hsa-miR-889-5p hsa-miR-890 hsa-miR-891a-3p hsa-miR-892a hsa-miR-892b hsa-miR-892c-5p hsa-miR-9-5p hsa-miR-921 hsa-miR-922 hsa-miR-92a-2-5p hsa-miR-92a-3p hsa-miR-92b-3p hsa-miR-92b-5p hsa-miR-93-3p hsa-miR-93-5p hsa-miR-934 hsa-miR-935 hsa-miR-936 hsa-miR-939-3p hsa-miR-939-5p hsa-miR-940
hsa-miR-941 hsa-miR-942-3p hsa-miR-942-5p hsa-miR-943 hsa-miR-944 hsa-miR-95-5p hsa-miR-9500 hsa-miR-96-3p hsa-miR-96-5p hsa-miR-98-3p hsa-miR-98-5p hsa-miR-99a-3p hsa-miR-99a-5p hsa-miR-99b-3p hsa-miR-99b-5p
